Organism: Mus musculus
Source: UniBind robust binding sites (part 6 of 8)
Method: ChIP-seq peaks with a well-placed motif match, within 1000 bases of a transcription start site; from most of the collection's experiments

Genes with a site, most supported first, continued:
Hk1os, Gm48353, Mypn, Herc4, ENSMUSG00000045391, Zfp365, Cdk1, Ank3, Slc16a9, ENSMUSG00000037747, 1700049L16Rik, Rsph14, Lrrc75b, Gstt3, Pcbp3, ENSMUSG00000112612, Krtap10-22, Krtap10-35, Shc2, Gm47163, Madcam1, Hcn2, Mir6910, Efna2, Rps15,
Plk5, Lingo3, Nmrk2, Atcay, Smim24, ENSMUSG00000111985, BC024063, Zfp938, ENSMUSG00000112084, Aldh1l2, Rfx4, ENSMUSG00000089451, Igf1, Nup37, Parpbp, Mybpc1, Slc17a8, Gm47084, Lta4h, ENSMUSG00000087798, 2310039L15Rik, Gm47719, Gm47718, ENSMUSG00000055108, Gm18409,
Kitl, Syt1, Bbs10, Gm47899, ENSMUSG00000112716, ENSMUSG00000112871, D930020B18Rik, Tafa2, Lrig3, Os9, Dtx3, F420014N23Rik, ENSMUSG00000098057, Lrp1, Gm16229, Pan2, Myl6, Ikzf4, ENSMUSG00000087291, Gm11963, Adcy1, Cobl, Egfr, C1d, Meis1,
Papolg, ENSMUSG00000084769, Cimip6, ENSMUSG00000087474, Sh3pxd2b, Kcnip1, Kcnmb1, Spdl1, Gm12124, Tenm2, Nudcd2, Hmmr, Ccng1, Nipal4, Trim41, Gm5431, Rasgef1c, Ltc4s, Adamts2, ENSMUSG00000085564, Zfp879, Zfp2, Zfp354a, Trappc2b, ENSMUSG00000108218,
Fstl4, Zcchc10, ENSMUSG00000085718, Carinh, Slc22a21, P4ha2, Sparc, Gm12249, Faxdc2, Igtp, Or2ab1, Trim58, Or2w3b, Or5af1, Obscn, Mir6921, ENSMUSG00000080912, Slc47a1, Mfap4, Ubb, ENSMUSG00000087120, ENSMUSG00000085762, Zfp287, Zfp286, ENSMUSG00000085532,
Myh8, Rnf222, Ctc1, Aurkb, Gm12309, Cd68, Cldn7, Nlrp1a, 9230020A06Rik, Wscd1, Smtnl2, Or3a15-ps1, Mir6926, Rtn4rl1, ENSMUSG00000106179, Tlcd2, ENSMUSG00000109715, Inpp5k, Doc2b, Rpl23a, ENSMUSG00000065676, Proca1, Gm11192, Nos2, Evi2b,
Gm24887, Adap2, Rhbdl3, 5530401A14Rik, Slfn5, ENSMUSG00000111857, Slfn1, ENSMUSG00000085235, Gm11439, Chct1, Gm15893, Ankfn1, Tmem100, Wfikkn2, ENSMUSG00000089404, Dlx4, Prr15l, Sp6, Gpr179, Epop, Pcgf2, Cdk12, Gm20644, Gm12352, Nr1d1,
Krtap4-23, Krtap9-20, Krtap9-1, Gm11566, Krtap31-3, Gm11561, Gm44544, Dhx58, Kcnh4, Ghdc, Coasy, ENSMUSG00000092762, Ramp2, Vps25, Aoc2, Ifi35, ENSMUSG00000065767, ENSMUSG00000065944, Cd300lg, Mpp2, Hdac5, Mir8101, Tmub2, ENSMUSG00000086283, Ccdc43,
Gjc1, Eftud2, Dnaaf19, Kif18b, C1ql1, Plcd3, Acbd4, ENSMUSG00000092371, Arhgap27os3, ENSMUSG00000085733, Rprml, Ace, Taco1, ENSMUSG00000085255, Gm11706, ENSMUSG00000084978, Kcnj16, Cd300a, Cd300c, Cd300c2, Otop2, Ush1g, Mir5621, Zacn-ps, Sphk1,
Sphkos, Cygb, St6galnac2, ENSMUSG00000086902, Gm16045, ENSMUSG00000083705, Tha1, Rbfox3, Gm47846, Cep131, Fscn2, Hgs, Arl16, Gcgr, ENSMUSG00000084983, ENSMUSG00000053613, Lrrc45, Rac3, Hmga1b, Slc16a3, Qtgal, Pfn4, Fam228b, Fkbp1b, 5033421B08Rik,
Platr19, Mycn, Ddx1, Mir6387, Gm48605, Nol10, ENSMUSG00000114024, ENSMUSG00000113093, Gm49330, Gm21989, ENSMUSG00000116627, Gm20535, ENSMUSG00000057160, Taf1b, Sox11, Rps7, Gm31333, Sntg2, Ube2frt, Sostdc1, Lrrn3, ENSMUSG00000112258, 3110039M20Rik, ENSMUSG00000111959, Gm35135,
ENSMUSG00000096349, Baz1a, Insm2, Trappc6b, Mis18bp1, Tmx1, Timm9, 2700049A03Rik, Rab15, ENSMUSG00000112003, Plek2, Gm47765, Gm47080, Rgs6, Acot6, Esrrb, Nrxn3, Tshr, Cep128, 4930474N09Rik, Psmc1, Gm40557, Gm48381, Gpr68, Ppp4r3a,
D130020L05Rik, Fbln5, Lgmn, Mir1936, Gm20604, Prima1, Gm45777, Serpina3f, Serpina3h, Bdkrb2, Bdkrb1, Gm19554, Gm16087, ENSMUSG00000090607, Bcl11b, Hhipl1, Slc25a47, Gm47980, ENSMUSG00000113478, Begain, Rcor1, ENSMUSG00000097381, Tnfaip2, Ckb, ENSMUSG00000112991,
Zfyve21, Xrcc3, Kif26a, Mir6940, Gm47474, ENSMUSG00000092748, Ighv1-12, Ighv8-4, Ighv8-6, ENSMUSG00000106601, ENSMUSG00000094689, Rapgef5, Sp8, Itgb8, Calml3, Net1, ENSMUSG00000114195, Rpl10a-ps2, Dip2c, Gm47405, Yae1d1, Gm48778, ENSMUSG00000105715, Zscan26, Zkscan4,
Gm11292, H2bc11, H2ac11, ENSMUSG00000105433, Zfp322a, H2bc7, H2ac7, ENSMUSG00000105924, H2bc6, ENSMUSG00000080741, H3c2, H4c2, ENSMUSG00000075029, H4c1, H3c1, Trim38, Slc17a4, Gpld1, Cdkal1, Irf4, Serpinb1a, Gm47157, Fam217a, ENSMUSG00000114708, Gm47732,
Gm47734, Bmp6, Gm47061, Tmem14c, Gm26877, ENSMUSG00000085759, Edn1, Gm23117, Gm33630, ENSMUSG00000089211, Gmpr, 4930471G24Rik, ENSMUSG00000114959, Ogn, ENSMUSG00000113426, Ror2, Gm2762, Drd1, Gprin1, Zfp346, Lman2, Gm25148, Neurog1, Cxcl14, 1700066J03Rik,
Ntrk2, Dapk1, Zfp808, Gm30709, Gm47390, Gm47418, Ctsl, Zfp457, Zfp595, Zfp456, Gm28041, Zfp273, Ube2ql1, Irx2, ENSMUSG00000093587, ENSMUSG00000090004, Lrrc14b, Zfp72, Glrx, Nr2f1, ENSMUSG00000114379, Cox7c, Edil3, Ankrd34b, Spz1,
Thbs4, Gm807, ENSMUSG00000097828, Gm26559, Cartpt, Ccdc125, Cenph, Gm29502, Cd180, ENSMUSG00000042590, AI197445, Mir1904, Rab3c, Setd9-ps, Gm48876, Mir449c, Cdc20b, Cspg4b, Fst, Gm47040, Mocs2, Emb, Gm17509, Hmgcs1, Gm3411,
ENSMUSG00000084541, Cadps, Gm8517, Rarb, Gm48162, Gm48321, 4930519K11Rik, Dlg5, Gm47906, Gm32224, Gm47921, 4933413J09Rik, Mir7672, ENSMUSG00000109849, Wnt5a, ENSMUSG00000097002, Stimate, Mustn1, Uqcc5, Gm49108, Gm7778, Gm49201, Grid1, Cdhr1, Dydc1,
Gm49180, ENSMUSG00000088769, Gm37257, Gm15222, Gm49137, Gm8353, Gm49307, Gm49076, Arhgef40, Gm16617, Trav1, Trav14n-3, Trav12-1, Trav13-1, Trav13-2, Trav13-4-dv7, Trav18, Trdv1, Traj50, Traj49, Traj37, Dad1, ENSMUSG00000105501, Slc7a7, Cirop,
Slc7a8, Pabpn1, Efs, Il25, ENSMUSG00000093452, Ap1g2, Rec8, Mphosph8, Btf3-ps18, Pspc1, Gja3, Gjb2, ENSMUSG00000114720, Ebpl, Gm17941, Neil2, Sox7, Esco2, Adam2, Stmn4, Nefm, R3hcc1, Egr3, Lgi3, Hr,
Dok2, Gfra2, Gm49293, Med4, Htr2a, Esd, ENSMUSG00000115002, Gtf2f2, Dnajc15, Tnfsf11, Gm49199, Dach1, Klf5, Gm41231, Gm49269, ENSMUSG00000053821, Cln5, Obi1, ENSMUSG00000115548, Gpc5, Gm27198, ENSMUSG00000097903, Zic5, Zic2, 2610035F20Rik,
Rpl37, Amacr, Adamts12, Basp1, Gm5468, Marchf11, Cmbl, Sema5a, Snhg18, Matn2, Rida, Pop1, Osr2, Rgs22, Gm23754, Snx31, ENSMUSG00000115537, ENSMUSG00000080408, Gm24833, Baalc, Gm49097, Gm49452, Angpt1, Trhr, Mir1907,
Eif3h, ENSMUSG00000115761, Samd12, Ccn3, Fam91a1, ENSMUSG00000116498, ENSMUSG00000093695, ENSMUSG00000115752, Adcy8, Khdrbs3, Gm49422, Psca, ENSMUSG00000116380, ENSMUSG00000099034, Gm15945, Parp10, Oplah, Catsperq, ENSMUSG00000116145, Slc39a4, Foxh1, Slc33a2, ENSMUSG00000116413, Eif3d, Cacng2,
ENSMUSG00000092375, C1qtnf6, Gm49520, Sun2, Gm16576, ENSMUSG00000088219, Rps19bp1, Mir5113, Mchr1, Csdc2, Snu13, Serhl, ENSMUSG00000093243, Scube1, Pnpla3, Mir1249, Upk3a, Gm49523, Pkdrej, Tbc1d22a, Panx2, Tubgcp6, Mapk12, Redic1, Lrrk2,
ENSMUSG00000116190, Pus7l, Irak4, Gm49173, D030018L15Rik, Gm41392, Gm25668, Or10ad1, Gm44579, Adcy6, Kmt2d, Gm49442, Prph, 1700120C14Rik, Gm49478, Asic1, ENSMUSG00000116250, Gm16537, Gm20564, Scn8a, Acvrl1, Krt79, Pfdn5, Myg1, Gm4544,
Hoxc10, Gm49482, Gm37322, Ppp1r1a, Vasn, Sec14l5, Pmm2, Tmem186, Tekt5, ENSMUSG00000093897, 4930509G22Rik, Mir484, Ube2v2, Vpreb1a, 2610318N02Rik, Mir130b, Mir301b, Ube2l3, Lztr1, Gsc2, Vpreb1b, Rtn4r, 4933432I09Rik, ENSMUSG00000116772, Iglc1,
Iglc3, Iglv2, Thpo, Mir8095, ENSMUSG00000101888, Gm15729, Slc12a8, Ccdc14, Parp14, Adprh, ENSMUSG00000097576, Gap43, Tigit, Boc, Mir3081, Ccdc80, Gcsam, Tmprss7, Phldb2, 1700116B05Rik, Gm29686, Gm8900, Pcnp, Nit2, ENSMUSG00000097876,
Dcbld2, ENSMUSG00000086827, Ftdc1, Arl6, 4930547E14Rik, Epha3, Chmp2b, Robo1, Robo2, Mir99ahg, ENSMUSG00000102344, E330011O21Rik, Adamts1, Krtap13-24, Krtap15-1, Gm49704, Eva1c, Epcip, Mir802, Cbr1, ENSMUSG00000097768, Gm15340, B3galt5, Gm49792, ENSMUSG00000058542,
Dynlt1c, Tagap1, Fndc1, Cep43, 1700010I14Rik, Gm34684, Smoc2, Phf10, Rgmb, Zfp946, Zscan10, Hcfc1r1, Thoc6, Prss33, Prss21, Ntn3, Bricd5, Mlst8, Caskin1, ENSMUSG00000080342, Nherf2, Tmem204, Tekt4, ENSMUSG00000117437, ENSMUSG00000117741,
Ciao3, Gm50367, Wdr24, Stub1, Gm50274, Crebrf, Zbtb9, Gm50253, Gm10505, Snrpc, Tulp1, ENSMUSG00000087693, Gm36199, Mdga1, Glo1, Gm50248, Umodl1, Tff1, Ubash3a, Gm50222, Cyp4f15, ENSMUSG00000091968, Zfp563, Kank3, Cd320,
H2-Ob, H2-Eb1, ENSMUSG00000092415, H2-Q7, Cchcr1, Tcf19, ENSMUSG00000093921, Atat1, Mrps18b, Mir1894, H2-T23, Gm20530, H2-T5, Gm20478, ENSMUSG00000092612, Gm29402, ENSMUSG00000092460, Zfp57, Or2i1, H2-M3, ENSMUSG00000073394, ENSMUSG00000096425, Tmem151b, Mymx, Gm16172,
1600014C23Rik, Dlk2, Dnph1, Rpl7l1, ENSMUSG00000096361, Apobec2, Daam2, Kif6, Gm5094, Pot1b, Yju2, Gm16712, Shd, Hdgfl2, Tnfaip8l1, Mir6977, Znrf4, Acer1, Nudt12, Ptprm, Lama1, Arhgap28, Dlgap1, ENSMUSG00000117315, Emilin2,
Togaram2, Galnt14, Heatr5b, Gpatch11, Eif2ak2, Rmdn2, ENSMUSG00000117415, ENSMUSG00000117442, Gm49967, Dync2li1, Gm49969, Lrpprc, Srbd1, ENSMUSG00000117414, Nrxn1, ENSMUSG00000084719, Mtpap, Jcad, Gm10556, Gm34804, Mkx, ENSMUSG00000117356, Fzd8, Colec12, Gm23350,
ENSMUSG00000092816, Thoc1, Gata6, E430002N23Rik, Aqp4, B4galt6, Zfp35, Rmp24, ENSMUSG00000089529, Wdr36, Nrep, Gm10549, Nme5, Gfra3, Cdc25c, ENSMUSG00000097755, Psd2, Ndufa2, Ik, BC037039, Pcdhgc4, Pcdh1, Gm23205, ENSMUSG00000099488, Fgf1,
Gm41708, Kctd16, Gm18530, Ppp2r2b, ENSMUSG00000084959, ENSMUSG00000118074, ENSMUSG00000098284, Gm4146, Gm24514, Fbn2, Minar2, Chsy3, Csf1r, Gm26403, Piezo2, St8sia3os, Onecut2, Gm22567, ENSMUSG00000117992, Pmaip1, Gnal, 4930503L19Rik, Stard6, ENSMUSG00000117984, Mro,
Rpl17, Gm23301, Snord58b, Hdhd2, St8sia5, Siglec15, Slc14a2, ENSMUSG00000090451, Pard6g, Adnp2, 4930445N18Rik, ENSMUSG00000089760, Gstp1, ENSMUSG00000117873, ENSMUSG00000117718, Syt12, Ctsf, Bbs1, LOC132660285, Cnih2, Ctsw, Efemp2, Ovol1, ENSMUSG00000117861, Ehbp1l1,
Gm16538, Ltbp3, Scyl1, Slc25a45, Dpf2, Gm42067, Cdc42ep2, Gpha2, Nudt22, Trpt1, Gm54798, Wdr74, Lbhd1, Gm49403, Ints5, Gm50321, Gm50324, Mir6993, ENSMUSG00000088598, Mpeg1, Zfp91, Lpxn, Gm44505, Rorb, Gm3443,
ENSMUSG00000118273, Trpm3, Entrep1, Slc1a1, ENSMUSG00000117964, Ankrd22, Lipa, A330032B11Rik, Rbp4, Plce1, Dntt, Opalin, Rrp12, Gm23113, Ankrd2, Morn4, Golga7b, Loxl4, Gm50323, Scd1, Hif1an, ENSMUSG00000100417, Fgf8, Gm50196, Gm24610,
Calhm1, Gm26085, Cfap58, Sorcs3, Gm50402, Adra2a, Acsl5, Adrb1, Vwa2, Afap1l2, Emx2os, Echdc3, Sfmbt2, Ankrd16, Vim, Mrc1, ENSMUSG00000086340, ENSMUSG00000083796, Noxa1, Slc34a3, Rnf208, Tmem210, Dpp7, ENSMUSG00000083043, Card9,
Dipk1b, Adamts13, Sardh, Brd3, Col5a1, ENSMUSG00000085766, Pierce1, ENSMUSG00000078061, Prrt1b, Coq4, Trub2, ENSMUSG00000088348, Gm32316, ENSMUSG00000075416, Hmcn2, Fibcd1, ENSMUSG00000050592, Mir3154, Mir199b, Naif1, Snora65, Lmx1b, ENSMUSG00000085987, Gm24905, Lhx6,
Rc3h2, ENSMUSG00000105046, Gm13589, Gm44183, Psmb7, Wdr38, ENSMUSG00000085755, Kif5c, Lypd6b, Nmi, Cacnb4, ENSMUSG00000088340, ENSMUSG00000085029, Scn2a, Spc25, Lrp2, Dync1i2, Gm26408, 6430710C18Rik, Chrna1os, Hoxd11, Osbpl6, Fkbp7, Nup35, Calcrl,
Tfpi, Timm10, Rtn4rl2, Or5ak25, Mdk, Mir1955, Syt13, Gm13802, ENSMUSG00000075020, Rag2, Abtb2, ENSMUSG00000083487, Mpped2, ENSMUSG00000082512, Ano3, Zfp770, Gm13973, Gm25514, ENSMUSG00000084028, Dnajc17, Zfyve19, Rhov, Dll4, Ndufaf1, Gm25857,
Rpap1, Snap23, Epb42, Tubgcp4, Zscan29, Map1a, Hypk, Eif3j1, ENSMUSG00000104603, Duoxa1, Slc27a2, Prom2, Acoxl, Fbln7, Polr1b, Il1bos, Avp, Ubox5, Fastkd5, Gfra4, Gm39938, Prnp, Prn, 4921508D12Rik, Bmp2,
Plcb1, Pak5, Snap25, Ndufaf5, Esf1, Flrt3, Bfsp1, Gm38221, Ninl, ENSMUSG00000084935, Bpifb5, Actl10, 2310005A03Rik, Pigu, Mir695, Mmp24, Gm14225, Gm14169, Myl9, Lpin3, Gm16751, Ift52, Ada, Kcns1, Sdc4,
Spata25, Ocstamp, Eya2, ENSMUSG00000085129, Gm14267, ENSMUSG00000093063, Gm23201, ENSMUSG00000077698, Ptgis, Gm52960, Gm14235, Kcng1, 4930529I22Rik, Dok5, Rtf2, LOC118568483, ENSMUSG00000087382, Gnasas1, ENSMUSG00000098342, Nelfcd, Edn3, Ppp1r3d, Fam217b, Hrh3, Lama5,
Gata5, B230312C02Rik, Nkain4, Gm14341, Stmn3, Rtel1, Slc2a4rg-ps, Myt1, Pcmtd2, 4930539M17Rik, ENSMUSG00000088004, Armc1, Gm37136, Nlgn1, Egfem1, ENSMUSG00000085702, Phc3, Pex5l, ENSMUSG00000106584, Gm11548, Exosc9, Bbs7, Cetn4, Gm43439, Gm43414,
Intu, Pabpc4l, Slc7a11, ENSMUSG00000102895, Gm37465, Smad9, Erich6, Gm43570, Gpr171, Mme, Plch1, ENSMUSG00000103620, B3galnt1, Fstl5, 4930589L23Rik, Tmem144, Gria2, Npy2r, ENSMUSG00000102595, Sfrp2, Gm26343, Cd1d1, Nes, Bcan, Cct3,
Tsacc, Paqr6, Mir7011, Mex3a, Gm22935, Hcn3, Clk2, Muc1, Slc50a1, Efna3, Efna4, ENSMUSG00000097004, Pmvk, Chrnb2, Hax1, Gm19710, Slc39a1, Npr1, Ilf2, S100a2, S100a4, Celf3, Psmb4, Zfp687, Tmod4,
Setdb1, Adamtsl4, BC028528, Aph1a, H3c14, ENSMUSG00000093507, ENSMUSG00000097299, ENSMUSG00000097539, Acp6, Tbx15, Gm43121, Vangl1, ENSMUSG00000089916, Dennd2c, Syt6, Olfml3, Wnt2b, Dram2, Cept1, Cym, Gstm5, 4933431E20Rik, Gstm3, ENSMUSG00000092718, Gm43097,
Ntng1, Gpr88, Gm26358, Sass6, Trmt13, Plppr4, Snx7, Gm43607, Dnttip2, Snora24, Ugt8a, Arsj, Gm43524, ENSMUSG00000104579, ENSMUSG00000104859, Gm42449, Npnt, Ints12, Gstcd, Bank1, Gm42822, ENSMUSG00000105676, Gm19708, Adh5, ENSMUSG00000105396,
Ccn1, ENSMUSG00000097183, ENSMUSG00000048652, 4930555A03Rik, Ifi44l, Ptgfr, Gm43618, Ak5, Gm40182, ENSMUSG00000086708, ENSMUSG00000102322, Lrrc7, Wls, Tox, Gm23860, Gdf6, Rbm12b2, ENSMUSG00000080359, Pip4p2, Necab1, Mmp16, ENSMUSG00000086017, Usp45, Gm24607, ENSMUSG00000107859,
Cnr1, Fam219a, Dnai1, Npr2, ENSMUSG00000099252, 5730488B01Rik, Gm12678, Gm12408, Gm12410, Stra6l, Tmod1, Gabbr2, Msantd3, Plppr1, Pgap4, Mexis, Fsd1l, Rps15a-ps8, ENSMUSG00000087077, Frrs1l, Ptpn3, Ptgr1, ENSMUSG00000073843, ENSMUSG00000088367, Gm11250,
Rasef, ENSMUSG00000085034, Frmd3, Gm11266, Gm26968, Gm13284, Gm49891, ENSMUSG00000107513, ENSMUSG00000087659, Dmrta1, Gm28096, Fggy, 0610025J13Rik, Dock7, Gm12681, BB031773, Gm12731, Gm12802, ENSMUSG00000028612, Zyg11a, Shisal2a, Gm22345, Gm17354, Eps15, Elavl4,
Foxd2, Foxd2os, Tal1, Dmbx1, Ptch2, Kif2c, Tmem53, Armh1, B4galt2, Gm12841, Artn, Mir7226, Ptprf, Cdc20, ENSMUSG00000086683, Zfp691, Gm12898, Ppih, Ccdc30, Edn2, Cap1, Hpcal4, Utp11, 1700125G02Rik, Grik3,
2610028E06Rik, Mrps15, Lsm10, Tekt2, Csmd2, Gm12958, Hdac1, Tmem234, Eif3i, Adgrb2, Hcrtr1, Serinc2, Fabp3, ENSMUSG00000073752, ENSMUSG00000095119, Snhg12, Snora73b, Med18, Ptafr, Rpa2, Cd164l2, Kdf1, Ubxn11, Cep85, Trim63,
Paqr7, Selenon, Mir700, Myom3, Tcea3, AB041806, Pla2g2c, Pla2g2e, Gm52956, ENSMUSG00000092909, Ubr4, 4933427I22Rik, Gm13027, Igsf21, ENSMUSG00000097620, ENSMUSG00000085922, Gm13053, Gm13062, Kazn, Pramel12, Gm13135, ENSMUSG00000081179, Zfp933, Mfn2, Nppa,
Gm13206, Angptl7, Ciroz, Clstn1, Spsb1, Gm13067, ENSMUSG00000082140, Hes3, Chd5, Gm25880, Prxl2b, Gabrd, Cfap74, Tnfrsf18, Gtpbp10, Cfap69, Sema3d, Sema3a, Gm42675, Pclo, ENSMUSG00000105300, A930003O13Rik, Lhfpl3, Rint1, Nup42,
ENSMUSG00000086729, Asic3, ENSMUSG00000089475, Dpp6, Rnf32, Lmbr1, ENSMUSG00000097561, Garem2, 3110082J24Rik, Slc35f6, Mir5625, ENSMUSG00000106229, Slc30a3, Trim54, Krtcap3, Gpn1, ENSMUSG00000107142, Slc4a1ap, Supt7l, ENSMUSG00000107220, Nkx1-1, Rnf4, Gm22847, Grpel1, 2210406O10Rik,
Ppp2r2c, Gm26647, Evc2, Gm20052, Cd38, ENSMUSG00000072962, Gm42966, Lgi2, Cckar, Tbc1d19, 4932441J04Rik, Pgcka1, ENSMUSG00000093029, Lias, Rpl9, Gm43343, Kctd8, ENSMUSG00000093129, Gnpda2, Cwh43, Snora26, Dancr, Gm43416, Gm28865, Cracd,
ENSMUSG00000103529, Spink2, Epha5, Cxcl1, Ppef2, Fras1, Gm43147, Gm2861, ENSMUSG00000067101, Gm35394, Gm17092, 5430416N02Rik, ENSMUSG00000098711, ENSMUSG00000098793, Gm42690, ENSMUSG00000087786, Mapk10, Slc10a6, Abcg3, Barhl2, Hfm1, Glmn, Rpap2, Evi5, ENSMUSG00000072769,
Tmem271rt, Cplx1, Dgkq, ENSMUSG00000106028, Galnt9, Gm43118, C130026L21Rik, Gm16019, E130006D01Rik, Gm43758, Gm27004, Myo18b, 1700069L16Rik, Gm43335, Gm42913, Oasl2, Oasl1, Gm13822, 4930401G09Rik, Gm43231, Sirt4, ENSMUSG00000094377, ENSMUSG00000096243, ENSMUSG00000095477, Gm43275,
Gm43051, Pheta1, ENSMUSG00000104719, Ppp1cc, Gm15481, Cfap251, Gm15751, Rilpl1, Gm43034, Gm43752, Rimbp2, Zfp11, Crcp, Galnt17, Gm43483, Gm43481, Rfc2, Lat2, ENSMUSG00000072573, Mettl27, Gm43372, Gm43091, 4933404O12Rik, Trip6, Actl6b,
Irs3, Ppp1r35, Trappc14, 6330418K02Rik, Gper1, Zfand2a, Ints1, Kif19b, Grifin, Mmd2, Spdye4b, Rbak, Ocm, Wasf3, Pdx1, Gm43460, Gm15721, 2210417A02Rik, Gm42791, 5930430L01Rik, Gm15406, Gm43152, Wdr95, Gm26013, Kl,
Gm42642, Dlx6, ENSMUSG00000089890, Cav1, Met, Kcnd2, Tspan12, Gm30270, Pot1a, Lrrc4, LOC118567373, Garin1b, ENSMUSG00000104796, Zc3hc1, 1700012C14Rik, Gm43800, Lrguk, ENSMUSG00000060411, Dgki, Ift56, Clec2l, Tbxas1, Gm26008, Gm38276, Gm38294,
Trbv3, Trbj2-2, Fam131b, Rny3, Rny1, Gm5111, Gm45021, Zfp775, AI854703, Gimap4, Tra2a, Hoxa4, Mir196b, Hoxa13, ENSMUSG00000098484, 6430584L05Rik, Adcyap1r1, Fkbp9, Fam13a, Ccser1, ENSMUSG00000097924, Prdm5, ENSMUSG00000085689, Il12rb2, Tacstd2,
Igkv14-134-1, Gm22425, Igkv17-127, Igkv9-124, Igkv9-120, Igkv14-118-2, ENSMUSG00000106630, ENSMUSG00000106187, Igkv14-100, ENSMUSG00000092746, ENSMUSG00000104690, Igkv12-41, Igkv8-27, Igkv6-17, Igkv6-15, Igkv6-14, Igkv3-10, Igkv3-1, Cd8b1, Smyd1, Cd8a, Reep1, Lrrtm1, Mir7232, Mir468,
Gcfc2, Stambp, ENSMUSG00000098848, Vax2, Vax2os, Exoc6b, Gm43957, ENSMUSG00000072950, Fbxo41, Egr4, Nat8f4, Add2, Gm44089, Tgfa, A430078I02Rik, Gm44418, ENSMUSG00000084613, ENSMUSG00000108120, H1f10, ENSMUSG00000106591, ENSMUSG00000108227, Gata2, Gm44170, 4930512J16Rik, Chchd6,
Gm45828, Mrps25, Lmod3, Mitf, ENSMUSG00000107989, Cntn6, Setmar, ENSMUSG00000100219, Lhfpl4, Ogg1, Gm15492, Jagn1, ENSMUSG00000097671, Gm43963, Atp2b2, Slc6a1, Syn2, ENSMUSG00000097486, Pparg, Mir7043, Cxcl12, Bms1, Wnt5b, Slc25a18, ENSMUSG00000078042,
Iqsec3, Clstn3, Phb2, Emg1, Mir141, Grcc10, Rnu7, Lrrc23, ENSMUSG00000055818, ENSMUSG00000065765, Pianp, Iffo1, Ltbr, Kcna5, 9330179D12Rik, Gm43636, 4921513H07Rik, Tspan11, Tead4, Gm44371, BC035044, Cd69, Clec12b, Dusp16, Cdkn1b,
Gm22881, Gm34391, Fam234b, Plbd1, Art4, Erp27, Strap, ENSMUSG00000089558, Gm44013, Gm30524, ENSMUSG00000100707, St8sia1, Sox5, Etfrf1, Dnai7, Sspn, Mansc4, Pthlh, Gm15763, Cacng8, Gm9567, Leng1, Gm15929, Pira2-ps1, Pira12,
Ttyh1, 9430041J12Rik, Gm15931, Syt5, Sbk2, Zfp579, Zfp784, Zfp583, Usp29, Zfp954, Gm44697, ENSMUSG00000110105, Rnf225, Mzf1, Meis3, Ptgir, Pnma8a, Nova2, Rsph6a, Gm25134, ENSMUSG00000097266, ENSMUSG00000108854, Ercc2, Pvr, ENSMUSG00000090075,
Rps19, Gm44970, Grik5, Erf, Megf8, Shkbp1, Sptbn4, Psmc4, Paf1, Med29, Nccrp1, Fbxo27, Ech1, Capn12, Zfp383, Tbcb, Polr2i, Syne4, Lrfn3, Hspb6, Psenen, Gm29439, Lgi4, Gm12783, Gm12778,
Gm45096, ENSMUSG00000108575, Cep89, Faap24, Tshz3, ENSMUSG00000089273, Zfp536, ENSMUSG00000108332, ENSMUSG00000046372, ENSMUSG00000087914, Vstm2b, A230077H06Rik, Zfp975, Siglecg, Cd33, Gm18905, Lrrc4b, Aspdh, Gm18256, Mir707, ENSMUSG00000109198, ENSMUSG00000109111, Prr12, Slc17a7, Slc6a16,
Rpl14-ps1, Kcna7, Ntf5, Spaca4, Grin2d, ENSMUSG00000109962, Myod1, Saal1, Gm45737, Ptpn5, ENSMUSG00000108950, Htatip2, Gm18453, Mir344, Mir344-2, Mphosph10, Mcee, Pcsk6, Gm20684, Gm23042, Aldh1a3, Gm23233, Gm44669, Fam169b, ENSMUSG00000109021,
1700011C11Rik, ENSMUSG00000108427, Gm28746, ENSMUSG00000108778, Rgma, A730056A06Rik, Fam174b, ENSMUSG00000091890, 1500012K07Rik, ENSMUSG00000108788, Mrps11, Mrpl46, Mir9-3, Gm45169, Mesp1, ENSMUSG00000108757, Ngrn, Prc1, Gm15880, Wdr73, Gm18782, Alpk3, Adamtsl3, Gm44919, ENSMUSG00000108861,
Gm2546, Gm45222, Dlg2, Prcp, Gm26862, Fam181b, ENSMUSG00000054061, Ndufc2, Kctd14, Gm33882, ENSMUSG00000097974, ENSMUSG00000108985, Gm37716, Ucp3, Gm47324, Stard10, Mir139, Art5, ENSMUSG00000052749, Gm22504, Tub, ENSMUSG00000109107, Lmo1, Tmem41b, ENSMUSG00000099803,
Ctr9, Parva, Rassf10, Spon1, Gm45615, Snord14a, Rps13, Gm45155, Itpripl2, Tmc7, Tmc5, ENSMUSG00000109404, Uqcrc2, Gm45112, Otoa, Gm44749, Slc5a11, Gsg1l, Atp2a1, Tufm, Kif22, Dctpp1, Zfp764l1, B130055M24Rik, Phkg2,
Gm28198, Zfp629, Ctf1, ENSMUSG00000108381, Plpp4, ENSMUSG00000108713, Fgfr2, Gm16764, Gm15718, Ctbp2, Gm28747, Dock1, Ebf3, Gm45613, Caly, Zfp941, Cox8b, Pidd1, Krtap5-24, Lsp1, Prr33, Phlda2, Cttn, Gm14376, Fcor,
Gm39121, Clec4g, Prr36, Gm36956, Gm31135, Myo16, Gm45592, Gm6524, Spaca7b, ENSMUSG00000092656, ENSMUSG00000086770, Gm45410, Arhgef10, Kbtbd11, Xkr5, 6820431F20Rik, Gm15816, Tcim, Ido1, Adam18, Htra4, Ddhd2, Gm17484, Erlin2, Adgra2,
Mak16, Dusp4, ENSMUSG00000110130, Gm16793, ENSMUSG00000110116, ENSMUSG00000110321, ENSMUSG00000110236, Mtmr7, Slc7a2, ENSMUSG00000110374, Vegfc, Aadat, Tll1, Lpl, Zfp781a, Gm20422, Comp, Tmem59l, Gdf15, Slc5a5, Rpl18a, Babam1, Plvap, Tmem221, Hmgn2-ps,
ENSMUSG00000093276, Sin3b, Gm45602, Gm39288, ENSMUSG00000094594, Gab1, ENSMUSG00000109587, Gm17072, Noazfp, Clgn, ENSMUSG00000110580, Ddx39a, Nanos3, Yju2b, Gm50464, Mylk3, N4bp1, ENSMUSG00000098434, Zfp423, Tox3, Gm35850, Gm45641, Rpgrip1l, Fto, Irx3,
Irx5, ENSMUSG00000109669, Cnot1, 4930513N10Rik, Slc38a7, Gm45892, Ciao2b, Tmem208, Fbxl9, Kctd19, Lrrc36, Pskh1, ENSMUSG00000060019, Cyb5b, Nqo1, Txnl4b, Dhx38, Mtss2, Sf3b3, Ddx19a, Adat1, Cdh13, Crispld2, Gm26971, Gm26537,
Gm28324, ENSMUSG00000097097, Zcchc14, Gm37497, Zfp469, Trhr2, Cdh15, Spata2l, Fam89a, Coa6, ENSMUSG00000074026, Zfp1006, Gucy1a2, Gria4, Cfap300, Gm47559, Gm47321, Gm47319, Fut4, Fat3, Zfp558, Zfp317, Ppan, Gm39302, Ccdc159,
Tmem205, 1810064F22Rik, Zfp809, Dpy19l1, Gm47772, Gm48901, Gm47716, Aplp2, Gm18820, Arhgap32, Gm32171, Gm47785, Tmem218, ENSMUSG00000111504, Clmp, Ubash3b, Mir125b-1, Gm28119, ENSMUSG00000111511, Tlcd5, Oaf, Drc12, Nherf4, Vps11, Gm26306,
Mir7085, Upk2, Atp5mg, ENSMUSG00000111082, Ube4a, Scn4b, Smim35, Il10ra, Gm47964, Lncbate3, 4833428L15Rik, A830035O19Rik, Gm47528, Apoa5, 2900052N01Rik, Gm31816, ENSMUSG00000111570, Gm4894, Ttc12, Ncam1, ENSMUSG00000110916, Bco2, Arhgap20, AI593442, Gm1715,
Slc35f2, Chrnb4, Ptpn9, Insyn1, Gm15507, ENSMUSG00000052143, ENSMUSG00000111169, Tle3, ENSMUSG00000111033, Gm34424, Gm19208, Glce, Mir5133, Skor1, Smad6, Igdcc4, Rasl12, Pif1, Pclaf, Gm22657, Snx22, Aph1c, Gm17098, Mir190a, Gm18587,
Anxa2, ENSMUSG00000086399, Foxb1, Gm24257, Aldh1a2, Gm27255, Tex9, Gm16551, Gm20649, Myo5c, Lysmd2, Zic1, Plscr4, Plod2, B430319G15Rik, Gm16262, Pcolce2, Gm16127, C78334, Clstn2, Foxl2, Foxl2os, Mras, ENSMUSG00000100807, ENSMUSG00000057710,
Ephb1, ENSMUSG00000099491, Ryk, Trf, Mrpl3, Gm29208, Alas1, Gm33564, Rpl29, Grm2, Gm17041, 6430571L13Rik, Naa80, Uba7, Lamb2, Qars1, Mir425, ENSMUSG00000092915, Mir191, Nckipsd, Gm42775, Elp6, Myl3, Prss43, Gm43127,
Trank1, Mir128-2, 2900079G21Rik, ENSMUSG00000052724, Gm27002, Eomes, Itga9, Exog, 4930516B21Rik, Cx3cr1, ENSMUSG00000111792, ENSMUSG00000110730, Gask1a, Zfp445, Zfp105, Gm26618, Syp, Tfe3, Pcsk1n, Hdac6, Cybb, Tspan7, Ndp, Chst7, Araf,
Xiap, Ocrl, Apln, Elf4, Zfp280c, Gpc4, Hprt1, ENSMUSG00000087365, Pabir2, Atp11c, ENSMUSG00000087565, Tmem185a, Mamld1, Zfp275, Ccnq-ps1, Idh3g, Ssr4, Emd, Rpl10, Atp6ap1, Dkc1, Gm25421, Gm14748, Tmem47, Tab3,
Gm24812, Pola1, Eda2r, Stard8, Pja1, Nalf2, Eda, ENSMUSG00000085314, Gm14902, Foxo4, Il2rg, ENSMUSG00000092463, Rps4x, Ftx, 5330434G04Rik, Fgf16, Fndc3c1, Chmp1b2, Tent5d, ENSMUSG00000083210, Rps6ka6, Hdx, Apool, Pcdh11x, Cldn34c1,
Trmt2b, Gla, Hnrnph2, Armcx4, B230119M05Rik, Armcx3, 5730412P04Rik, ENSMUSG00000084086, Nxt2, Ammecr1, Alg13, Apex2, Gnl3l, Tsr2, Usp51, Mageh1, 9530051G07Rik, Acot9, Ptchd1, Gm15156, Gm15172, Mbtps2, Phka2, Gm15203, ENSMUSG00000089471,
Gemin8, Gm1720, Msl3, Gm15261, Sox17, Npbwr1, Alkal1, Gm19026, St18, Gm6161, Gm15818, Cops5, Prex2, A830018L16Rik, Prdm14, Msc, ENSMUSG00000054493, Kcnb2, Gm37509, Sbspon, 4930444P10Rik, Gdap1, Gm28785, Pi15, Crispld1,
Gm16070, Gm45784, Gm28756, Defb44-ps, Gm15825, Mcm3, ENSMUSG00000100819, Gm7094, Khdc1a, Khdc1b, Col19a1, Gm10222, Gm28439, Gm28437, Gm28438, ENSMUSG00000103004, Gm19123, Khdrbs2, Gm38173, Mir6896, ENSMUSG00000103001, Mir5103, ENSMUSG00000102336, Gm28416, Cfc1,
Amer3, ENSMUSG00000045815, Gm28415, ENSMUSG00000102762, Sema4c, ENSMUSG00000087589, ENSMUSG00000077939, Fam178b, Zap70, Cnga3, Gm37135, Gm16151, Gm37309, Rfx8, Gm17970, Il1rl1, Slc9a4, Gm35801, ENSMUSG00000100178, ENSMUSG00000103106, Ecrg4, Gm5700, Dnah7b, Gm28151, Gm8357,
Cavin2, Dnah7a, Mir7681, Rftn2, ENSMUSG00000097649, Hsfy2, ENSMUSG00000087022, ENSMUSG00000104310, BC055402, ENSMUSG00000101151, Aox4, Casp8, Cdk15, Gm37737, ENSMUSG00000089276, Gm29596, Gm38125, ENSMUSG00000102549, Gm11587, ENSMUSG00000085842, Gm11599, ENSMUSG00000100811, Snora41, Gm26457, ENSMUSG00000098850,
ENSMUSG00000105060, Platr12, 1700039I01Rik, Fastkd2, Mdh1b, Gm13754, Gm28923, Gm37181, ENSMUSG00000101387, Gm29114, Vwc2l, ENSMUSG00000099707, 4933417E11Rik, ENSMUSG00000094050, Smarcal1, Teshl, Gm37503, Catip, Plcd4, Zfp142, Bcs1l, Wnt6, ENSMUSG00000099472, Gm16582, Fev,
Mir375, Ihh, Glb1l, Stk16, ENSMUSG00000099204, Ptprn, Gm15179, Slc4a3, Pax3, Sgpp2, Mogat1, ENSMUSG00000090486, ENSMUSG00000099364, Scg2, Gm38062, Gm47791, Gm28942, Slc19a3, Ccl20, Mir6353, ENSMUSG00000094834, Htr2b, Pde6d, ENSMUSG00000084468, Gm37022,
Gm37447, Akp-ps1, Ecel1, Chrng, Efhd1, Efhd1os, Kcnj13, ENSMUSG00000089613, Neu2, Gm15375, Ugt1a10, Gm38130, 1700067G17Rik, Gm38312, ENSMUSG00000101997, ENSMUSG00000103292, Mlph, Rbm44, Gm7776, Klhl30, Twist2, Gm29099, ENSMUSG00000100781, ENSMUSG00000101995, Aqp12,
Gm28086, Mab21l4, Gm26446, Bok, Gm37761, Slco4c1, Panct2, 1810006J02Rik, Cntnap5b, ENSMUSG00000089206, Cdh7, ENSMUSG00000097648, Cntnap5a, Gm17916, Nifk, ENSMUSG00000101179, ENSMUSG00000101224, Cfap221, Sctr, Tmem37, C1ql2, Htr5b, Dpp10, ENSMUSG00000101015, Gm37510

Transcription factor: Tcf3 (transcription factor 3)
